Organism: Xenopus tropicalis
Source: Alliance of Genome Resources disease annotations
Evidence codes: IEA electronic annotation

Associated genes (1):
- rest (RE1 silencing transcription factor): implicated via orthology, IEA based on REST (Hsa)

Disease: autosomal dominant nonsyndromic deafness 27
An autosomal dominant nonsyndromic deafness that has material basis in variation in the chromosome region 4q12-q13.1.
Identifier: DOID:0110556
Synonyms: autosomal dominant deafness 27; autosomal dominant nonsyndromic hearing loss 27; DFNA27
Parent terms: is a autosomal dominant nonsyndromic deafness
